Organism: Drosophila melanogaster
Source: Gene Ontology annotations
Aspect: molecular function
Evidence codes: IBA biological aspect of ancestor

Genes annotated directly (1):
- Ae2 (Anion exchanger 2): enables, IBA

GO term: chloride:bicarbonate antiporter activity
Enables the transfer of a solute or solutes from one side of a membrane to the other according to the reaction: chloride(in) + HCO3-(out) = chloride(out) + HCO3-(in).
Identifier: GO:0140900
Synonyms: bicarbonate:chloride antiporter activity; chloride:hydrogencarbonate antiporter activity
Parent terms: is a solute:inorganic anion antiporter activity; is a chloride transmembrane transporter activity; is a bicarbonate:monoatomic anion antiporter activity
